St. Louis encephalitis virus (strain MS1-7): curated Gene Ontology annotations
Source: UniProt-GOA
Evidence codes: ISS sequence or structural similarity

extracellular region (cellular component, GO:0005576)
- P09732 (Genome polyprotein): located in, ISS

host cell cytoplasm (cellular component, GO:0030430)
- P09732: located in, ISS

host cell endoplasmic reticulum membrane (cellular component, GO:0044167)
- P09732: located in, ISS

host cell nucleus (cellular component, GO:0042025)
- P09732: located in, ISS

virion membrane (cellular component, GO:0055036)
- P09732: located in, ISS

ATP hydrolysis activity (molecular function, GO:0016887)
- P09732: enables, ISS
